# hsa-miR-183-5p (part 2 of 3)

Organism: Homo sapiens
Source: DIANA-TarBase v9

Targets supported by HITS-CLIP, PAR-CLIP, continued:
NPDC1, REL, CSNK1G1, MTFMT, USP37, DIP2A, CLINT1, NR2C2, GMPS, FRAS1, CDK6, CADPS2, SLC20A1, RALGDS, CCNQ, COMMD7, SPEN, CNOT6L, CYB561A3, FAM120A, NET1, COL4A1, SNX13, PHIP, MYCBP,
DUT, DNM1L, ZHX2, PEG10, ELOVL6, FBXL20, AHCTF1, CIRBP, LAMP2, SLC23A2, INTS8, KLHL13, ANKS1A, NPNT, SPG21, HNRNPUL1, LAD1, ANXA2, RAB35, ARHGDIA, PSMD12, PAPOLA, MAFG, CLCN5, DUSP16,
IRF1, ATL2, BAG6, NRAS, PLXNB1, SYNE1, CSNK1A1, RLF, EIF3I, SP1, MBNL1, GPN3, STAU1, MARCKS, MACF1, C6orf120, SAMD12, EEF1G, ABHD18, HECTD4, CTCF, CHD2, EZR, PIK3R3, BTAF1,
MAP2K6, SGCB, TEX2, SRSF11, CCP110, RTTN, RASSF1, TMTC1, TEF, SDC4, AMOTL1, CDK2, MINDY2, HACD3, DDHD1, NUP62, RPS3, PUS7L, NIPBL, FAT1, ITPR1, SLC16A3, EHMT1, ETV3, OSBPL3,
MYL12B, UBR5, TUBA1A, HEATR1, AP2S1, UBE2D3, POPDC1, KARS1, MBNL3, BPNT2, NDUFA9, STRADA, MTHFD2, VPS13B, VPS11, CXADR, PPP2R2A, RBSN, THAP2, PDLIM1, STIL, CDK13, FAM89B, RRS1, COL1A1,
TRAF4, CNOT6, UBE4A, KDM5C, PTDSS1, LPCAT1, CEP97, ATXN2L, NUP188, HMGXB4, DPP8, UNC119B, SON, BPTF, ZW10, PRPF8, ADGRB2, RPL7L1, ANKRD17, FYCO1, ATRX, G2E3, CAPZA1, NT5E, FOSL2,
ZYX, RAD17, NOTCH2, B4GALNT1, CHMP2A, ACVR1B, NOTCH3, HYOU1, EP300, SF3B6, ZDHHC18, TMEM184B, CUL5, ZDHHC7, KDM1B, ZC3H13, NPTN, AGO4, PPP4R2, HCFC1, CEP120, UBA6, MDH2, PTPN14, ATP11B,
PDIA4, TRRAP, INTS3, TTC7B, SEC24C, ARHGAP29, DUSP18, HNRNPUL2, FCHO2, RHOB, PMEPA1, SYNCRIP, GPR158, FZD3, MBD5, SBNO1, KAT2A, MSL2, FRS2, PLEKHM2, MON2, PKN2, EEF1B2, HMGB1, TCERG1,
SMG7, GPR107, MAGT1, ZBTB5, CPSF2, ABHD5, DOT1L, RTF2, RNF146, OGT, HP1BP3, DYRK2, HBEGF, CRNKL1, NDRG1, DDX3X, KIAA0319L, MBTPS2, SLC44A2, ACVR1C, PFKL, C14orf119, PDE4D, MAT2A, NR3C1,
EIF3D, E2F3, ATP10D, HIPK1, MYSM1, DNAJC13, CYFIP2, EFNB2, URB2, BYSL, ZNF655, TOMM70, LATS1, HDLBP, FBXL19, SH3GLB1, PUM2, WASF3, WBP2, ERGIC2, EPC2, IDH2, ZC3H14, SAMTOR, PTPN9,
CERS6, DDB1, ATP2B1, WDR26, ARHGEF11, DMXL2, ZRANB1, AR, TANC2, RNF26, SNX27, WASHC5, LSM14A, C6orf132, B4GALT5, PAQR7, ZBTB41, MED12L, RNF168, SPSB1, DIAPH1, MAP3K9, CDC25B, DDAH1, PDXK,
ANAPC7, CMIP, YAP1, UBAP2L, TRIM33, PSMG2, DCHS1, TRIM27, ZCCHC14, MGAT5, SRP68, EDRF1, SLC4A7, ZNF770, DCTN3, QRICH1, NFKBIZ, MRPL20, RARA, RAP2A, RAD23A, NARS1, SSRP1, NDUFS1, ZDHHC23,
B3GALT2, RSPRY1, TIMM44, RASGRF2, BRWD3, AGPAT3, SCAF4, DHCR24, SLC39A1, DPAGT1, IGF2R, GFM1, ARNT2, GHITM, ANKRD28, ELAVL1, HMCES, INTS1, NT5DC3, AGO2, BTG2, FNDC3A, PCGF5, HASPIN, GAPDH,
CCDC186, SEC24B, SETD1A, VTA1, GIT1, PLA2G6, CD164, ETNK1, NSD1, CCT6A, NCS1, NTN1, HERC1, ITGB5, NAA10, MAPK6, CNIH1, CCND3, ERCC4, CACUL1, UPF1, ATXN1, TCF4, TRAPPC13, GLI3,
HIPK3, PCNX1, ADNP, TPK1, H3-5, HCFC2, SKIC2, EPHA2, CSNK2A1, DCTN5, USP9X, CABIN1, PLPBP, TENT4B, PPP3CA, L3MBTL2, RBM25, CFAP20, TPX2, JAG1, AMMECR1L, SLC15A4, DROSHA, SC5D, CHTF8,
PSAP, PDS5A, RPS6KA3, MTHFR, KRAS, GALNT11, CIC, ADGRA3, TGFBR1, SLC7A7, SEC11A, ITM2B, ARMC8, PRRC1, RORA, CNOT1, EIF3F, TTC21B, RITA1, DCAF5, RNF40, CPEB4, QTRT2, PRKAA1, DNAJB1,
ANKRD40, BAZ1B, PDK2, SOS1, HECTD1, RNF113A, DHX40, SREBF1, UBR1, STK38L, FAM91A1, C5orf15, ARHGAP5, RYBP, ZBTB7B, UBR3, CREB3L2, EXOSC9, ABCC10, MAST3, RBM12, FSTL5, SAFB, CD151, TM7SF2,
KMT5B, BLTP2, LSM11, DLGAP5, BMI1, HNRNPA0, FRYL, H6PD, TBL3, TMCC3, CMTR1, ZNF460, BMP2K, FZD4, TLCD3A, SERINC3, ME2, SLC25A20, ARL8B, KMT2B, NNT, H1-0, FBN1, ALDOC, EI24,
CCT2, SELENBP1, ZMYM2, TMEM109, MDN1, PLCXD1, PATL1, RIMBP2, ABLIM1, GNL3, TCAF1, GAPVD1, PCGF3, TRIOBP, EGLN2, MAP4K4, FKBP8, PTPRK, SCARB2, LHFPL2, TOR1B, KDELR1, SMIM14, PLEKHA1, TMEM201,
RIMOC1, SLC29A1, IQSEC2, CNOT4, RNH1, BEX3, GOLGA4, SRSF1, SIK3, TRIM41, MORF4L1, LYST, TRPM7, WDR83, BTBD6, PTPN4, LPIN2, ZFYVE26, CDCP1, HADHB, IQCJ-SCHIP1, RFC1, TULP4, EIF3H, CDC27,
FOXJ2, WDR6, NONO, EIF3K, CHPF, DNAJC11, UGT8, PIM1, EIF4B, EXT2, LOC128125822, GSN, SERP1, JPT1, SPRYD3, KBTBD6, TNRC6C, RBM4, KPNA6, POFUT1, RLIM, NRBP1, FLOT2, PLEC, RUSC2,
ZNF804A, TCP1, DHCR7, GOLPH3, NUDT3, EML4, PRKCD, ANKHD1-EIF4EBP3, SNRNP27, UGCG, PIP5K1C, IRS1, KNL1, KBTBD2, WDR33, PALS2, KLF6, ZNF507, KDM5A, COQ9, TMED7, MAP3K7, TPR, WDR76, ZNF710,
SLC43A2, ARCN1, KHDC4, SLCO3A1, E2F4, BCOR, CHD9, TTC28, SERF2, DOCK5, TRAF2, HNRNPK, DDX46, DUSP3, KPNB1, ANKRD46, AHCY, TKT, ZMYM3, NT5C2, GNG2, DCBLD2, GNE, ELK3, RPS21,
HIPK2, EEF1A1, SLC30A7, ZNF687, STEAP3, ARHGAP21, PAFAH1B1, RBAK, RSF1, PPTC7, PERP, VCP, SLCO4A1, PREPL, B4GAT1, ZDHHC6, HLA-E, CTTNBP2NL, KMT2A, LRP12, NEO1, SLC35B3, DMTN, COPB2, PRKACA,
RBM5, SPRED1, TBC1D23, FASTKD4, CASK, AGL, FADS2, NIPA1, PEX19, TBR1, NFIC, RPL35, CLN6, PTPRF, MAN2B1, QKI, ACVR2B, APC, CLUH, ACTR1A, RPN2, ZNF595, LAPTM4B, PLXNA1, FBXO21,
SRPK1, PRKACB, USP28, TOP2A, PICALM, CCT4, SLC7A1, CSK, OTUD7B, ARHGEF7, PKD1, DDX6, FEZ2, GMEB1, SSR3, MEST, VPS26A, SIRT1, AQR, NFYA, PRKDC, CCT5, SLC2A1, CLTC, BLTP1,
SMARCAD1, ARL14EP, PLS1, PLEKHG3, H3-3B, ZMYND11, RNF103, ENC1, NR1D2, FBXO42, SERPINE1, DUSP10, VPS54, RABGAP1L, RNF44, PEX13, PJA1, FOXP1, FAM217B, LDHA, GATAD2A, MARF1, TM9SF3, NRDE2, TNKS2,
SUPT20H, SH2B3, GNG12, PRPF38B, FNDC3B, USP22, FAM171A1, STX6, MACROD2, HNRNPA2B1, RCN2, RAP2B, LASP1, PALS1, CAV1, SOX4, LPP, SGK3, LURAP1L, ANKRD11, AFF4, CREM, SMIM13, HPS3, MTA1,
MYOF, JPH1, SHOC2, DCTD, UBA2, PBRM1, HBP1, PRKAR1A, IGF1R, DNAJB9, TRMT6, CDK1, STRN3, VPS35, CCNT1, ZNF711, TTC3, FYN, RAB12, BUB3, DST, SUPV3L1, NOAZFP, JMY, RSBN1,
YBX1, SUPT16H, QSER1, ADRM1, TSC1, DPY19L1, FSBP, ZFX, PIP4K2C, TRIM59, GREB1, ZBTB44, PGK1, ATR, DDX42, TENT2, ZNF384, RBM39, SMARCA2, CLSPN, PRPS1, GNB1, ATP13A2, NCKAP1, DOCK9,
RACGAP1, HSP90AB1, SIN3B, VAT1, PRR12, PTPRJ, SASH1, SIAH2, LTA4H, IGFBP4, CEP170, ASAP2, VCPIP1, ENAH, DBI, TRAK1, TET3, TSPYL4, PTBP3, TXNIP, FLNB, GRPEL2, TAP2, PCNX4, ZCCHC2,
CSE1L, HYCC2, RAB3IP, PRR13, FST, LZTS2, SEL1L, FAM20B, RBM47, HAPSTR1, SPINDOC, UCHL3, DAGLA, ECSIT, SLC17A5, ANXA11, ANXA7, GBF1, AP1B1, SPIN1, FLII

Targets supported by HITS-CLIP, PAR-CLIP, Western Blot (1):
CDH1

Targets supported by HITS-CLIP, PAR-CLIP, qCLASH (26):
SLC35F5, ZBED6, RAB11FIP2, GNAI3, EIF2B1, PABPC1, LOC112694756, EIF3A, HACE1, RPL31, MDH1, GNG5, FN1, OSBPL10, TRIM24, NUCKS1, SMCR8, LGR4, PIGU, ACTN4, CCND1, TUBA1B, EEF2, MT-ND4L, EGR1,
ZFP36

Targets supported by HITS-CLIP, qCLASH (9):
- SAP130 (Sin3A associated protein 130)
- TMSB4X (thymosin beta 4 X-linked)
- POLR2D (RNA polymerase II subunit D)
- ENSG00000285779
- LOX (lysyl oxidase)
- TRIM37 (tripartite motif containing 37)
- ANKMY2 (ankyrin repeat and MYND domain containing 2)
- SMARCC1 (SWI/SNF related BAF chromatin remodeling complex subunit C1)
- TOP1 (DNA topoisomerase I)

Targets supported by Luciferase Reporter Assay, PAR-CLIP (2):
- ITGB1 (integrin subunit beta 1)
- ZEB1 (zinc finger E-box binding homeobox 1)

Targets supported by PAR-CLIP (3929):
AAGAB, AAR2, AARS1, AASDHPPT, AATF, ABCA3, ABCC3, ABCC4, ABCD1, ABCD3, ABCF1, ABCF3, ABCG4, ABHD10, ABHD12B, ABHD13, ABHD14B, ABHD17B, ABHD2, ABHD4, ABI1, ABITRAM, ABL1, ABRACL, ABT1,
AC011005.1, ACAA2, ACACA, ACAD8, ACADSB, ACAN, ACBD3, ACE, ACER3, ACOT7, ACOX1, ACOX3, ACP2, ACSL3, ACSL4, ACTB, ACTG1, ACTG2, ACTL6A, ACTR6, ACTR8, ADA, ADAM15, ADAM19, ADAMTS10,
ADAMTS20, ADAMTS3, ADAMTS5, ADAT1, ADCK2, ADCY1, ADCY7, ADD2, ADGRA2, ADGRE5, ADGRF1, ADH5, ADIPOR2, ADISSP, ADM, ADM2, ADNP2, ADORA1, ADORA2A, ADORA2B, ADPGK, ADRB1, ADRB2, AEN, AFF1,
AFG2A, AGAP1, AGAP2, AGFG1, AGFG2, AGRN, AGTRAP, AHDC1, AHNAK, AHNAK2, AHR, AHRR, AICDA, AJM1, AJUBA, AK3, AKAP10, AKR1B1, AKR1E2, AKT1, AKT2, AKT3, ALDH18A1, ALDH1A3, ALDH1B1,
ALDH2, ALDH3A2, ALDH3B1, ALDH5A1, ALDH6A1, ALG1, ALG10B, ALG11, ALG13, ALG2, ALKBH1, ALMS1, ALPI, ALYREF, AMER3, AMOTL2, AMPD2, ANAPC15, ANAPC16, ANAPC2, ANAPC5, ANKEF1, ANKLE2, ANKRD10, ANKRD13A,
ANKRD13B, ANKRD13C, ANKRD13D, ANKRD33B, ANKRD54, ANO1, ANO8, ANPEP, ANTXR1, AOC2, AOC3, AP1AR, AP1M1, AP1S1, AP2A2, AP2B1, AP3B1, AP3D1, AP3S1, AP3S2, AP4B1, APBA2, APEH, APEX1, APEX2,
API5, APLP2, APOBEC3C, APOC1, APOL2, APOO, APP, APPL1, APRT, APTX, AQP3, ARAF, ARAP3, ARC, AREG, AREL1, ARF1, ARF3, ARF5, ARFGAP3, ARFGEF1, ARFGEF2, ARFIP1, ARHGAP1, ARHGAP11A,
ARHGAP12, ARHGAP17, ARHGAP19, ARHGAP27, ARHGAP30, ARHGAP32, ARHGAP35, ARHGEF10, ARHGEF16, ARHGEF19, ARHGEF2, ARHGEF26, ARHGEF39, ARHGEF5, ARID1B, ARID3A, ARID3B, ARID3C, ARL1, ARL14EPL, ARL2BP, ARL4C, ARL5B, ARL6IP1, ARL8A,
ARMC1, ARMC5, ARMC7, ARMCX5-GPRASP2, ARNT, ARPC2, ARPC4, ARRB1, ARRB2, ARSK, ASAH1, ASAP1, ASH2L, ASIC3, ASNSD1, ASPH, ASPNAT, ASTN2, ASXL2, ATAD1, ATAD3A, ATAD5, ATF6, ATF6B, ATF7,
ATG13, ATG2A, ATG2B, ATG3, ATG4D, ATG5, ATG9A, ATIC, ATL3, ATOSA, ATP13A3, ATP1A1, ATP1A3, ATP1B3, ATP2A2, ATP2C1, ATP5F1C, ATP5IF1, ATP5MC1, ATP5MC2, ATP5PB, ATP5PD, ATP6AP1, ATP6V0A1, ATP6V0A2,
ATP6V0B, ATP6V0D1, ATP6V0E1, ATP6V0E2, ATP6V1B2, ATP6V1D, ATP8B1, ATP8B2, ATPAF1, ATPAF2, ATRAID, ATXN10, ATXN2, ATXN7-1, ATXN7L3B, AUNIP, AUP1, AURKA, AURKB, AVL9, AXL, AZI2, B2M, B3GNT7, B4GALNT3,
B4GALT1, B4GALT6, BABAM1, BABAM2, BACC1, BACE2, BACH1, BAG5, BAHCC1, BAP1, BARD1, BAZ2B, BBS10, BBX, BCAM, BCAP29, BCAR1, BCAS2, BCAS3, BCAS4, BCAT1, BCAT2, BCDIN3D, BCL11A, BCL11B,
BCL2, BCL2L12, BCL3, BCL6, BCL7C, BCL9, BCLAF1, BCO2, BCORL1, BCR, BCS1L, BDP1, BECN1, BEND4, BET1, BHLHA9, BHLHE22, BHLHE40, BHLHE41, BICD1, BICDL1, BICRA, BICRAL, BIN1, BIRC2,
BIRC3, BIRC5, BIVM, BLMH, BLOC1S6, BLZF1, BMP2, BMPR1A, BMS1, BMX, BNC2, BNIP1, BNIP2, BOD1, BOD1L2, BOP1, BORCS6, BRAF, BRAT1, BRCA1, BRCA2, BRD10, BRD2, BRD8, BRI3,
BRI3BP, BRIX1, BRK1, BRSK1, BST2, BTBD1, BTBD10, BTBD2, BTBD3, BTF3, BTF3L4, BTN2A1, BTNL9, BUB1B, BUD31, C11orf58, C11orf68, C15orf40, C19orf12, C19orf25, C19orf47, C19orf48P, C1GALT1, C1orf174, C1orf198,
C1orf226, C1QTNF6, C1RL, C22orf39, C2CD2, C2CD3, C2orf81, C3orf62, C6orf62, C6orf89, C7orf25, C8orf33, C8orf76, C9orf78, CACNA1H, CACNA2D3, CACNG2, CACNG7, CADM1, CALB1, CALB2, CALCOCO2, CALD1, CALR, CAMK1,
CAMK1D, CAMK2D, CAMLG, CAMSAP2, CAMSAP3, CAPG, CAPN13, CAPRIN1, CAPZA2, CAPZB, CARD10, CARHSP1, CARM1, CARMIL1, CASC3, CASKIN2, CASP10, CASP2, CASP4, CASP6, CASP7, CASP8, CASP8AP2, CAST, CAT,
CAV2, CAVIN1, CBFB, CBL, CBLB, CBLL1, CBX2, CBX3, CBX4, CBX5, CBX6, CC2D2A, CCAR2, CCDC117, CCDC137, CCDC14, CCDC167, CCDC169, CCDC32, CCDC43, CCDC71L, CCDC88A, CCDC88C, CCDC97, CCDC9B,
CCHCR1, CCL4, CCM2, CCND2, CCNE1, CCNF, CCNG1, CCNG2, CCNJ, CCNK, CCNL1, CCNL2, CCRL2, CCSAP, CCSER2, CCT3, CCT8, CD109, CD200R1, CD274, CD276, CD2AP, CD2BP2, CD4, CD46,
CD48, CD55, CD63, CD74, CD80, CD82, CD86, CD9, CD99, CDAN1, CDC20, CDC23, CDC25A, CDC34, CDC37, CDC42BPB, CDC42BPG, CDC42SE2, CDC50A, CDC6, CDC7, CDCA5, CDH11, CDH24, CDH3,
CDIPT, CDK11B, CDK17, CDK4, CDK9, CDKN1A, CDKN1B, CDKN2AIP, CDKN3, CDS2, CDV3, CEACAM19, CEBPG, CECR2, CEL, CELSR2, CEMIP2, CENATAC, CENPB, CENPN, CENPO, CENPQ, CEP104, CEP170B, CEP19,
CEP55, CEP83, CEP85, CEPT1, CERS2, CERS5, CERT1, CETN2, CFDP1, CFL1, CFLAR, CGAS, CGGBP1, CHAC1, CHAMP1, CHCHD3, CHD1, CHD3, CHD5, CHD7, CHIC1, CHKA, CHML, CHMP1A, CHMP2B,
CHMP7, CHPF2, CHPT1, CHRNA5, CHRNE, CHRNG, CHST11, CHST9, CHSY1, CHTF18, CHUK, CIAO2A, CIAO2B, CIAPIN1, CIART, CIB1, CILK1, CIPC, CIRSR, CITED2, CKAP2L, CKLF-CMTM1, CLCC1, CLCN3, CLDN12,
CLDN4, CLDND1, CLEC16A, CLIC1, CLIP2, CLK2, CLK3, CLMN, CLNS1A, CLPB, CLPTM1L, CLSTN1, CLTA, CLTB, CLU, CMAS, CMC2, CMPK1, CMTM3, CMTR2, CMYA5, CNBP, CNEP1R1, CNIH4, CNKSR1,
CNNM4, CNOT11, CNOT12, CNOT2, CNOT3, CNOT8, CNP, CNPPD1, CNPY2, CNPY3, CNST, CNTNAP1, CNTROB, COA1, COA4, COASY, COG1, COG8, COL11A2, COL18A1, COL19A1, COL1A2, COL3A1, COL6A1, COLGALT1,
COMMD1, COMT, COP1, COPB1, COPE, COPRS, COPS3, COPS4, COPS5, COPS7A, COPS7B, COPZ1, COQ10B, COQ3, COQ4, COQ8B, CORO1C, COX11, COX20, COX5B, COX6A1, COX6C, COX7C, CPA6, CPEB2,
CPNE2, CPOX, CPSF1, CPSF4, CPSF6, CR2, CRABP2, CRAT, CRB3, CRCP, CREBBP, CREBL2, CREBZF, CREG1, CRIP2, CRTAP, CRTC2, CRTC3, CRYBG1, CRYBG2, CRYBG3, CRYZL1, CS, CSAG1, CSF1,
CSF2RB, CSNK1D, CSNK2A2, CSRNP2, CST3, CSTB, CSTF1, CTBP1, CTBP2, CTDNEP1, CTDSP2, CTDSPL2, CTNNA1, CTR9, CTSA, CTSB, CTSC, CTSD, CTU1, CUBN, CUEDC1, CUL3, CUTA, CUX1, CWC22,
CWC25, CWC27, CWF19L1, CX3CL1, CXCL1, CXCL16, CXCL2, CXCL6, CXCL8, CXXC1, CXXC4, CYB561, CYB5A, CYB5B, CYB5D1, CYB5R3, CYB5R4, CYBB, CYC1, CYP1B1, CYP2U1, CYP4F3, CYP4V2, CYREN, CYTH1,
DAB2, DAB2IP, DALRD3, DAP, DAP3, DARS2, DAXX, DAZAP2, DAZL, DBF4, DBN1, DBR1, DCAF1, DCAF10, DCAF17, DCAF6, DCAF7, DCAF8, DCBLD1, DCC, DCLRE1A, DCLRE1B, DCP1B, DCP2, DCPH1,
DCPS, DCTN2, DCTN4, DCUN1D1, DCXR, DDA1, DDHD2, DDI2, DDOST, DDR1, DDRGK1, DDX1, DDX11, DDX18, DDX21, DDX23, DDX24, DDX28, DDX39A, DDX39B, DDX3Y, DDX41, DDX47, DDX51, DDX52,
DDX55, DDX59, DEDD, DEDD2, DEF8, DEGS1, DENND1A, DENND1B, DENND5A, DENND6A, DENR, DEPDC1, DEPDC1B, DERL1, DESI1, DESI2, DFFA, DGAT2, DGCR6, DGCR8, DGKA, DGKD, DGKE, DGKZ, DGUOK,
DHRS13, DHRS7B, DHX15, DHX16, DHX30, DHX37, DIDO1, DIPK1A, DIPK2A, DIRAS1, DISP1, DKC1, DKK1, DLAT, DLC1, DLG3, DLG5, DLGAP4, DLK2, DLL3, DLST, DMAC2, DMAC2L, DMD, DMPK,
DMWD, DNAH1, DNAH3, DNAH6, DNAJA2, DNAJB12, DNAJB14, DNAJB4, DNAJB6, DNAJC14, DNAJC16, DNAJC21, DNAJC24, DNAJC27, DNAJC30, DNAJC4, DNAJC5, DNAJC7, DNAJC8, DNAL1, DNAL4, DNASE1, DNASE2, DNMBP, DNMT3B,
DNPEP, DOC2A, DOC2B, DOCK1, DOK3, DOK4, DOK6, DONSON, DPH1, DPH2, DPH3, DPH6, DPM2, DPP7, DPY19L4, DPYSL3, DPYSL5, DRAM2, DRC4, DRG1, DRG2, DSC2, DSEL, DSN1, DSTYK,
DTL, DTX3L, DUS3L, DUSP1, DUSP2, DUSP4, DUSP5, DUSP6, DUSP7, DUSP8, DVL1, DVL2, DVL3, DXO, DYNC2LI1, DYNLL1, DYNLL2, DYNLRB1, DYRK3, E2F2, E2F5, E2F6, E2F7, E2F8, EBNA1BP2,
ECD, ECE1, ECH1, ECT2, EDC4, EDIL3, EEA1, EEF1A2, EEF1AKMT2, EEF1D, EEF2K, EEFSEC, EEIG1, EFNA1, EFNA3, EFTUD2, EGLN3, EGR2, EHBP1, EHBP1L1, EHD1, EHD2, EHD4, EHMT2, EIF1AD,
EIF1AX, EIF2AK1, EIF2AK2, EIF2AK3, EIF2AK4, EIF2B2, EIF2B4, EIF3CL, EIF3E, EIF4A2, EIF4E2, EIF4G1, EIF4G3, EIF4H, EIF5, EIF5A, EIF5AL1, EIPR1, ELAPOR1, ELF1, ELF2, ELF3, ELFN2, ELK1, ELK4,
ELL, ELL2, ELMO2, ELMOD2, ELOA, ELOVL1, ELOVL5, ELP4, ELP5, EMC1, EMC2, EMC3, EMC4, EMC7, EMD, EMG1, EML2, EMP1, EMP2, ENO1, ENO2, ENOPH1, ENOSF1, ENSA, ENSG00000173867,
ENSG00000204422, ENSG00000249209, ENSG00000251357, ENSG00000254692, ENSG00000255730, ENSG00000258311, ENSG00000260272, ENSG00000260836, ENSG00000270299, ENSG00000284292, ENTPD2, ENTPD4, ENTPD6, ENTPD7, ENTR1, ENY2, EOLA1, EOLA2, EPB41, EPB41L4A, EPC1, EPCAM, EPHB4, EPHX1, EPM2AIP1,
EPN2, EPN3, EPOR, EPRS1, EPS15, EPS15L1, EPS8L2, ERAP1, ERC1, ERCC1, ERCC6, EREG, ERF, ERGIC1, ERGIC3, ERI2, ERI3, ERLEC1, ERLIN1, ERLIN2, ERO1A, ERP29, ERRFI1, ESCO2, ESPL1,
ESRP1, ESRP2, ESRRA, ESRRB, ESS2, ETFBKMT, ETV4, ETV6, EXD2, EXO1, EXOC5, EXOC7, EXOG, EXOSC10, EXOSC7, EXPH5, EXT1, EYA3, EZH1, EZH2, F11R, F2R, F3, FAAH, FADS1,
FADS3, FAF1, FAIM, FAM107B, FAM111A, FAM111B, FAM120C, FAM124B, FAM131A, FAM133A, FAM133B, FAM13B, FAM167A, FAM168A, FAM168B, FAM171B, FAM177A1, FAM193A, FAM20A, FAM20C, FAM218A, FAM222A, FAM234A, FAM32A, FAM3A,
FAM50A, FAM53B, FAM53C, FAM76A, FAM89A, FAM8A1, FAM90A1, FANCG, FAR1, FARP1, FARP2, FARSA, FAS, FASN, FASTK, FASTKD1, FBRS, FBRSL1, FBXL18, FBXL3, FBXO10, FBXO3, FBXO32, FBXO33, FBXO34,
FBXO41, FBXO44, FBXO45, FBXO46, FBXO7, FBXW11, FBXW2, FBXW5, FBXW7, FCF1, FCGBP, FCHO1, FCRLA, FDX1, FDXR, FECH, FER, FERMT2, FERRY3, FGD3, FGD6, FGF11, FGF2, FGFRL1, FHDC1,
FHIP1B, FHIP2B, FHL2, FHOD1, FHOD3, FIBCD1, FIBP, FICD, FKBP10, FKBP11, FKBP1A, FKBPL, FLAD1, FLNC, FLOT1, FLVCR2, FMC1, FMN2, FMNL1, FMR1, FN3KRP, FNBP1, FNBP4, FNIP1, FNIP2,
FNTB, FOSL1, FOXC1, FOXK1, FOXN3, FOXO4, FOXP2, FOXP4, FOXRED2, FPGS, FPGT-TNNI3K, FRK, FSCN1, FSTL3, FTL, FTSJ3, FUBP3, FUCA1, FUNDC1, FURIN, FUS, FXR1, FYTTD1, FZD5, FZD7,
FZD8, FZR1, G3BP1, G3BP2, G6PC3, G6PD, GAB1, GABBR1, GABPA, GADD45B, GAL, GALK1, GALK2, GALNT13, GALNT2, GALNT6, GANAB, GAREM1, GAREM2, GAS2L1, GAS6, GBA2, GBP1, GCAT, GCC1,
GCFC2, GCM1, GCNT2, GDAP1, GDAP2, GDE1, GDF15, GDI2, GEM, GET3, GET4, GFI1, GFM2, GFOD1, GFPT1, GGA1, GGA3, GID4, GID8, GINM1, GINS3, GIPC1, GIT2, GJA1, GJC1,
GK5, GLB1L2, GLDC, GLE1, GLIS2, GLMP, GLRX3, GM2A, GMNN, GNA11, GNAI1, GNL3L, GOLGA1, GOLGA2, GOLGA3, GOLGA8A, GOLGA8B, GOLT1A, GON7, GORASP2, GOSR2, GOT2, GPAM, GPAT4, GPATCH11,
GPATCH8, GPBP1L1, GPC1, GPD2, GPHN, GPI, GPN2, GPNMB, GPR108, GPR153, GPR176, GPR180, GPR20, GPRASP2, GPRC5A, GPS2, GPT2, GPX4, GPX8, GRAMD1B, GRAMD4, GRB10, GRB2, GRB7, GREM2,
GRINA, GRK3, GRSF1, GRWD1, GSK3A, GSK3B, GSPT2, GSR, GSTK1, GSTO2, GTF2E1, GTF2F1, GTF2H3, GTF2I, GTF2IRD1, GTF3C2, GTF3C3, GTF3C4, GTF3C5, GTPBP1, GTPBP2, GTPBP6, GTSE1, GTSF1, GUCA1B,
GUK1, GYS1, H2AZ1, H2AZ2, H2BC15, H2BC9, H3C1, H3C12, H3C13, H3C14, H3C15, H3C7, H4C11, H4C14, H4C15, H4C5, H4C9, HACD4, HAPLN1, HAPLN3, HAS2, HAS3, HAX1, HBE1, HBS1L,
HCFC1R1, HCN1, HCN3, HDAC2, HDAC3, HDAC4, HDAC5, HDAC7, HDGF, HDHD5, HECTD3, HEG1, HELZ2, HEPH, HEPHL1, HES2, HEXIM1, HGF, HGH1, HGS, HGSNAT, HHEX, HIBCH, HID1, HIF3A,
HINT3, HIRA, HIST1H3B, HIST2H2AA3, HIST2H2AA4, HIST2H3PS2, HIVEP1, HLA-A, HLA-B, HLA-C, HLA-DQA1, HLA-DRB5, HLA-G, HM13, HMCN2, HMG20A, HMGA1, HMGA2, HMGCR, HMGN4, HMGXB3, HNRNPA3, HNRNPAB, HNRNPC, HNRNPDL,
HNRNPF, HNRNPH2, HNRNPL, HNRNPLL, HNRNPR, HNRNPU, HOMER2, HOMER3, HOXA13, HOXA3, HOXA5, HOXA9, HOXD13, HPS4, HRAS, HRH1, HROB, HS1BP3, HS2ST1, HS3ST1, HS6ST1, HSBP1, HSD17B10, HSD17B11, HSP90AA1,
HSP90B1, HSPA12B, HSPA14, HSPA2, HSPA4, HSPA4L, HSPA5, HSPA9, HSPB7, HSPG2, HSPH1, IAH1, IBA57, IBTK, ICAM1, ICE1, ICMT, ID4, IDH1, IDH3A, IDH3B, IDH3G, IER2, IER3, IER5,
IFI30, IFI44L, IFITM1, IFITM3, IFNAR1, IFRD1, IFT140, IFT22, IFT74, IGF2, IGF2BP1, IGF2BP2, IGFBP3, IGLL5, IGSF10, IK, IKZF3, IKZF5, IL10RB, IL13RA1, IL17RB, IL17RD, IL21R, IL25, IL2RB,
IL34, IL4R, IL6, IL6R, ILF2, ILF3, ILRUN, IMMT, IMP3, IMP4, IMPA1, IMPDH1, IMPDH2, INA, INAFM1, INAVA, INCENP, ING2, INHBA, INO80, INO80B, INO80E, INPP1, INPP5K, INPPL1,
INSIG2, INSM2, INSR, INTS10, INTS14, INTS5, INTS6, INTS7, INTU, INVS, IP6K1, IPO4, IQGAP2, IQSEC1, IRAK1, IRF2BP1, IRF2BP2, IRF4, IRF6, IRF8, IRGQ, IRS2, IRS4, ISCA2, ISCU,
IST1, ITCH, ITGA2, ITGA3, ITGA6, ITGAV, ITGB3, ITGB4, ITM2C, ITPK1, ITPRIP, ITPRIPL1, ITSN2, IVNS1ABP, IWS1, JADE1, JAG2, JAGN1, JAK1, JARID2, JCAD, JDP2, JKAMP, JMJD1C, JMJD6,
JMJD8, JOSD2, JTB, KANK1, KANK2, KANSL1L, KANSL3, KAT6A, KAT6B, KAT7, KAT8, KATNAL1, KATNB1, KAZN, KBTBD4, KBTBD7, KCMF1, KCNC4, KCNE5, KCNG1, KCNH2, KCNH6, KCNJ12, KCNJ14, KCNK5,
KCNK6, KCNN4, KCTD1, KCTD10, KCTD15, KCTD17, KCTD2, KCTD20, KCTD3, KCTD6, KCTD7, KDELR2, KDM1A, KDM2A, KDM5B, KDM6B, KHNYN, KHSRP, KIAA0513, KIAA0753, KIAA0930, KIAA1217, KIAA1549, KIAA1671, KIDINS220
